# EFE184

Organism: Homo sapiens
Source: Harmonizome dataset CCLE Cell Line Gene CNV Profiles
Set type: cell line
Association: gene-cell line associations by copy number variation of gene across cell lines
Measurement: copy number variation by microarray

High copy number (349):
LINC00620 CS ANKRD52 COQ10A NME6 SPINK8 RBM5 SLC38A3 GNAT1 SEMA3F VPS9D1 VPS9D1-AS1 ZNF276 EGFL7 MIR126 AGPAT2 MIR4674 RPN2 GHRH MANBAL PPP1R15A PLEKHA4 TULP2 CSNK2A2 SPIRE2
FANCA KRTCAP2 MIR92B THBS3 MUC1 MTX1 TRIM46 SNRPG PCYOX1 TIMCC TIA1 DERL2 C1QBP RASAL1 MIS12 LOC728392 TUBB3 MC1R AFG3L1P CENPBD1P TCF25 URAHP GAS8-AS1 PRDM7 DBNDD1
NLRP1 PCBP1 PCBP1-AS1 C2orf42 LINC01816 RPAIN NUP88 PGR DEF8 RABEP1 BCYRN1 DHX33 DRC4 NRBP1 KRTCAP3 IFT172 FNDC4 GCKR PRSS42P LPIN1 PPM1G FTH1P3 ZNF513 SNX17 GBA1LP
ABCB9 OGFOD2 MIR4304 ARL6IP4 PITPNM2 UBE2G1 STK32A DPYSL3 HIP1R VPS37B CCDC62 SCARB1 SMTNL2 SPNS3 LOC613037 PDE4DIP CORO1A NPRL3 PPP2R2B-IT1 TBC1D3H MYBBP1A GGT6 SLC7A5P1 QPRT SPN
SPNS2 UBE2D2 CXXC5 MRM1 DHRS11 PIGW ZNF267 ALDOA FIMP1 TLCD3B AHSP CLUHP3 YBX3P1 HIRIP3 DOC2A INO80E RUSF1 KRABD5 TAOK2 TMEM219 ZNF668 VKORC1 PRSS53 ZNF646 C16orf54
KATNIP TEAD3 TULP1 LOC100862671 FBLN2 ALOX15 STX4 LOC730183 TUFM MIR4721 MIR762 CTF1 BCL7C FBXL19-AS1 ORAI3 MIR4519 FBXL19 ASIP KIF22 PRRT2 MAZ ZG16 ZNHIT3 HBA2 HBQ1
HBA1 HBM SMG1P5 HSD3B7 STX1B SETD1A SGSM2 MNT SRR TSR1 SNORD91B SNORD91A MYO19 METTL16 MAPK3 GDPD3 YPEL3 TBX6 PPP4C PAGR1 MVP CDIPTOSP CDIPT SEZ6L2 ASPHD1
KCTD13 DUS3L PRR22 LONP1 MIR4517 RRN3P2 NFATC2IP CD19 RABEP2 MIR612 CD2BP2 ATXN2L FBRS SNORA30 SRCAP XPO6 CLN3 APOBR IL27 NUPR1 SGF29 SULT1A2 AHCY ZNF629 RNF40
PHKG2 CFAP119 OR4F17 FTHL17 LHX1 PSD2 SBK1 SULT1A1 LTBP3 SCYL1 MALAT1 LAT SPNS1 PPP2R2B GGNBP2 ZNF785 ZNF764 ZNF688 ZNF689 DELE1 NRG2 CATSPERD CLDN2 RIPPLY1 TBC1D10B
SH2B1 ATP2A1 LOC100289092 SEPHS2 DCTPP1 FKBP5 SLC25A34 FBLIM1 TMEM82 AGMAT DNAJC16 LOC284009 ZNF771 MYL11 SEPTIN1 ADAM12 ZNF747 ZNF768 MIR4726 MIR4734 MIR2909 AATF DDI2 PRR14 ZNF48
CWC25 MIR4518 ITGAL LINC01002 EPOP PCGF2 MLLT6 CISD3 PIP4K2B PSMB3 SMG6 ATP1A4 LOC284395 NSMF ENTPD8 NOXA1 NEGR1 SLC39A5 SRCIN1 LOC388242 SULT1A4 SLX1A LOC606724 BOLA2B SLX1B-SULT1A4
LOC613038 BOLA2 SLX1B SULT1A3 SLX1A-SULT1A3 MYL6 MYL6B ESYT1 SMARCC2 PTPN14 SMG1P2 NABP2 CAMP MIR4443 HBZ PNPLA7 CDC25A RNF41 LOC100289561 SPDYE6 MAP4 PRKRIP1 MIR4285 ZNF589 HNF1B
DOCK1 NOTCH1 MYO18B LOC100630923 SH2B2 MIR4262 EIF1 CUX1 ZNF737 LRATD1 GAST MIR3125 HAP1 YY1AP1 LRP6 PLEKHM2 CHRNB2 ADAR LOC100506474 TRIB2 ZNF286B CYRIA MIR1270 KCNF1 SHE
UBE2Q1 CIMIP5 FLJ33534 SLC66A3 MIR4429 YWHAEP7 ZNF826P MIR4261 PDIA6 ATP6V1C2 NOL10 SNORA80B ODC1 TDRD10 TAF1B TRPM6 ABCC6 LOC100506274 GRASLND CMPK2 RSAD2 RNF144A IL6R CPSF3

Low copy number (481):
TGOLN2, ELMOD3, RETSAT, DUOXA1, DUOX2, SORD, DUOX1, MIR548F2, DUOXA2, RAP1GDS1, MIR2681, MIR4306, PCCA-AS1, OXGR1, LINC00359, NCOA1, LOC100131257, TSPAN5, PGA4, PGA3, RBFOX2, MIR4705, DCT, SOX21, GPR180,
CDC42SE2, IPO5, TMTC4, ZIC5, ZIC2, RAP2A, MIR20A, MIR19B1, MIR19A, MIR18A, MIR17, MIR92A1, MIR17HG, FKSG29, MIR623, MBNL2, SHF, MIR548G, TCF7L1, GPC6-AS2, DNAJC3, TGDS, UBAC2-AS1, GPR183, GPR18,
TM9SF2, GPC5-AS1, LINC00410, LINC00379, IL4I1, NUP62, MIR622, UGGT2, GTF2E1, RNF113B, SLC15A1, LINC00433, SLITRK5, MIR4500, LINC00353, UBAC2, DZIP1, MIR3170, MIR4500HG, PCCA, CELA3A, LINC00559, ARHGAP25, FARP1, GGACT,
NEIL3, HS6ST3, STK24, ATP5MC3, MIR933, ATF2, SPOCK1, ITGBL1, LDB3, DOCK9, SCHIP1, CLEC18B, DKFZP434J0226, IGFL2, ARHGEF3, TRIM64B, SHARPIN, WDR97, MAF1, CYC1, IGFL1, IGFL3, GPAA1, IGFL4, TMEM160,
FKRP, STRN4, MIR320E, SLC1A5, ZC3H4, SAE1, EXOSC4, PARP10, SPATC1, GRINA, OPLAH, HGH1, PNMA8B, PNMA8A, MROH1, ACACA, MIR769, PGLYRP1, CCDC61, SCX, HSF1, BOP1, DGAT1, FBXL6, SLC52A2,
SCRT1, CATSPERQ, MIR1234, MIR939, NPAS1, ARHGAP35, MEIS3, DACT3-AS1, PTGIR, DACT3, GNG8, PRKD2, SNAR-E, AP2S1, ADPGK-AS1, CPSF1, PLEC, MIR3191, MIR3190, BBC3, INAFM1, ZNF34, PPP5D1P, ZNF251, CCDC8,
PPP1R16A, SLC33A2, C8orf82, LRRC14, LRRC24, RECQL4, GPT, NAPA-AS1, FOXH1, KIFC2, KPTN, NAPA, ADCK5, SLC8A2, HCN4, HIGD2B, BBS4, GOLGA6B, MIR630, SLC39A4, CCDC9, VPS28, ZNF517, RPL8, PPP5C,
ZNF541, FGF7P3, C5AR1, C5AR2, ADPGK, HEXA, HEXA-AS1, TMEM202, GRAMD2A, PRR7-AS1, GRK6, IQCJ-SCHIP1, HIF3A, REC114, INSYN1, CD276, TBC1D21, BICRA, C8orf33, ZNF16, CALM3, LOC283731, ISLR2, ISLR, STRA6,
NALCN-AS1, STOML1, GOLGA6A, TONSL, NPTN, ARHGAP39, LOXL1-AS1, DHX34, TMED10P1, ZNF252P, ZNF252P-AS1, NEO1, CELF6, PKM, LOXL1, CLDN10-AS1, MPI, FAM219B, H2BW1, ZNF7, ZNF250, PARP6, FGF14, LOC729739, CYP11A1,
EDC3, CYP1A1, CLK3, NALCN, SEMA7A, ZFTRAF1, NEIL1, MIR631, MAN2C1, GOLGA6C, GOLGA6D, MIR4313, CIMAP1C, DNM1P35, COMMD4, SNX33, SNUPN, CSPG4, IMP3, SAXO2, CLDN10, SCAMP2, COX5A, RPP25, PPCDC,
COMMD5, USP3, CPEB1, ARID3B, UBL7, UBL7-DT, ADAMTS7P1, GOLGA6L10, LPP, CLYBL, CSK, LMAN1L, ULK3, MIR4513, CPLX3, FBXO22-AS1, FBXO22, PRMT2IP, UBE2Q2, PTPN9, CHRNA5, CHRNB4, CHRNA3, MEX3B, C2CD4A, CRTC3,
SCAMP5, MIR549A, TMC3, STARD5, CFAP161, ERBB4, RCN2, DAPK2, FBXL22, USP3-AS1, TSPAN3, C2CD4B, IDH3A, CCDC33, LOC645752, CYP1A2, NRG4, EFL1, DNAJA4, SKIC8, CRABP1, ACSBG1, SIN3A, HYKK, PEX11A,
MESP1, WDR93, PLIN1, PSMA4, HDDC3, FURIN, MAN2A2, FES, PRC1-AS1, PRC1, GABARAPL3, CEMIP, APH1B, LACTB, LINC00597, C15orf40, RAMAC, FSD2, WHAMM, SCARNA15, HMG20A, VPS13C, ST20-AS1, BCL2A1, ZFAND6,
TICRR, TYRO3P, ETFA, LOC253044, CTSH, MORF4L1, ADAMTS7, KIF7, UNC45A, RCCD1, NGRN, CIB1, MIR5094, ARPIN, ZNF774, TTLL13, ABHD17C, IL16, TLNRD1, MIR4514, MESD, RAB8B, CA12, RPS27L, AP3B2,
LOC283692, LOC338963, TPM1, IREB2, RASGRF1, LINC00928, LINC00927, ST20, ARIH1, SH2D7, LOC91450, TBC1D2B, LINGO1, TM2D3, MESP2, IDH2, ASB9P1, GDPGP1, BLM, SV2B, ANPEP, ARPIN-AP3S2, AP3S2, IQGAP1, MGC15885,
MIR190A, AFF2, LOC283693, C15orf32, NMB, WDR73, LINC00933, SEC11A, MIR4515, SCAND2P, ZSCAN2, ALPK3, BNC1, TM6SF1, HDGFL3, MIR628, UBE2Q2P1, PIGB, MIR184, RHCG, MIR9-3, ANKRD34C, FAH, LOC646938, LOC100507217,
SEMA4B, TARS3, FOXB1, MIR9-3HG, GTF2IRD1, POLR2M, ST8SIA2, FAM174B, RSL24D1, PIERCE2, RAB27A, PYGO1, POLG, MTHFS, ST20-MTHFS, MINAR1, ALDH1A3, LINS1, PRTG, ASB7, MIR3175, OR4F15, ZNF710, OR4F6, GCNT3,
VPS33B, PSTPIP1, LINC00930, MIR548AP, RLBP1, ABHD2, FANCI, CCPG1, DNAAF4, TMED3, ZNF280D, ABCC4, OR4F13P, LOC100507472, HSP90AB4P, FAM81A, BNIP2, SPATA41, LINC00926, CHD2, PML, SH3GL3, AQP9, PDE8A, DNAAF4-CCPG1,
MIR3529, AEN, MIR1179, MIR7-2, SELENOS, SNRPA1, NCF1, GTF2IRD2, SLTM, AGBL1-AS1, GTF2A2, RGMA, EFL1P1, KLHL25, MIR1276, CERS3, LYSMD4, GTF2I, DNM1P46, TTC23, RFX7, UCK2, LOC145783, LINC00052, NTRK3-AS1,
MRPS11, MRPL46, DET1, MINDY2, ISG20
